Curated Gene Ontology annotations of one organism
Evidence codes: IDA direct assay; ISS sequence or structural similarity

cytoplasm (cellular component, GO:0005737)
- MOB1-A (MOB kinase activator-like 1A): located in, IDA PMID:16460730
- MOB1-B (MOB kinase activator-like 1B): located in, IDA PMID:16460730

phragmoplast (cellular component, GO:0009524)
- MOB1-A: located in, IDA PMID:16460730
- MOB1-B: located in, IDA PMID:16460730

methionine adenosyltransferase activity (molecular function, GO:0004478)
- SAMS (S-adenosylmethionine synthase): enables, ISS

Organism: Medicago sativa subsp. falcata
